# Cancer-associated fibroblast, Ovary

Organism: Homo sapiens
Source: CellMarker 2.0
Tissue: Ovary
Condition: normal

Marker genes (1):
- Natriuretic peptide B: review (PMID 30816343)

Papers: Biological heterogeneity and versatility of cancer-associated fibroblasts in the tumor microenvironment. Oncogene 2019 (PMID 30816343)
